Term: hepatobiliary system cancer
Species: Homo sapiens
Database: DISEASES (Jensen lab), knowledge channel; confidence from 1 to 5
Description: A gastrointestinal system cancer that is located in the hepatobiliary system.
Identifier: DOID:0080355
Parent terms: is a gastrointestinal system cancer
Child terms with annotated genes: biliary tract cancer (34)

Genes annotated directly: confidence 5, MedlinePlus (34):
- ARAF (A-Raf proto-oncogene, serine/threonine kinase)
- ARID1A (AT-rich interaction domain 1A)
- BAP1 (BRCA1 associated deubiquitinase 1)
- BRAF (B-Raf proto-oncogene, serine/threonine kinase)
- BRCA1 (BRCA1 DNA repair associated)
- BRCA2 (BRCA2 DNA repair associated)
- CDK6 (cyclin dependent kinase 6)
- EGFR (epidermal growth factor receptor)
- ERBB3 (erb-b2 receptor tyrosine kinase 3)
- FGFR2 (fibroblast growth factor receptor 2)
- GNAS (GNAS complex locus)
- IDH1 (isocitrate dehydrogenase (NADP(+)) 1)
- IDH2 (isocitrate dehydrogenase (NADP(+)) 2)
- KMT2C (lysine methyltransferase 2C)
- KRAS (KRas proto-oncogene, GTPase)
- LAMA2 (laminin subunit alpha 2)
- MET (MET proto-oncogene, receptor tyrosine kinase)
- NDC80 (NDC80 kinetochore complex component)
- NF1 (neurofibromin 1)
- NRAS (NRAS proto-oncogene, GTPase)
- PBRM1 (polybromo 1)
- PCDHA13 (protocadherin alpha 13)
- PEG3 (paternally expressed 3)
- PIK3CA (phosphatidylinositol-4,5-bisphosphate 3-kinase catalytic subunit alpha)
- PTEN (phosphatase and tensin homolog)
- PTPN3 (protein tyrosine phosphatase non-receptor type 3)
- RADIL (Rap associating with DIL domain)
- RB1 (RB transcriptional corepressor 1)
- RNF43 (ring finger protein 43)
- ROBO2 (roundabout guidance receptor 2)
- SMAD4 (SMAD family member 4)
- TERT (telomerase reverse transcriptase)
- TP53 (tumor protein p53)
- TSC1 (TSC complex subunit 1)
